# G1/S transition of mitotic cell cycle

Organism: Nakaseomyces glabratus CBS 138
Source: Gene Ontology annotations
Aspect: biological process
Evidence codes: IEA electronic annotation

The mitotic cell cycle transition by which a cell in G1 commits to S phase. The process begins with the build up of G1 cyclin-dependent kinase (G1 CDK), resulting in the activation of transcription of G1 cyclins. The process ends with the positive feedback of the G1 cyclins on the G1 CDK which commits the cell to S phase, in which DNA replication is initiated.

Genes annotated directly: acts upstream of or within, IEA (4):
CAGL0H07535g, CAGL0K01815g, CAGL0K05643g, SWI6

Identifier: GO:0000082
Parent terms: is a mitotic cell cycle phase transition; is a cell cycle G1/S phase transition
